# fascia adherens (GO:0005916)

Organism: Homo sapiens
Source: miEAA, GO Annotations indirect mature

microRNAs (26):
- hsa-miR-548ah-3p
- hsa-miR-548aj-3p
- hsa-miR-5704
- hsa-miR-548ay-3p
- hsa-miR-1295b-3p
- hsa-miR-15a-3p
- hsa-miR-4717-5p
- hsa-miR-3613-3p
- hsa-miR-548t-3p
- hsa-miR-4470
- hsa-miR-6072
- hsa-miR-6795-3p
- hsa-miR-548aq-3p
- hsa-miR-548at-3p
- hsa-miR-548x-3p
- hsa-miR-6887-3p
- hsa-miR-548ae-3p
- hsa-miR-6891-3p
- hsa-miR-548as-3p
- hsa-miR-548aa
- hsa-miR-548am-3p
- hsa-miR-548ap-3p
- hsa-miR-3065-5p
- hsa-miR-6826-3p
- hsa-miR-548j-3p
- hsa-miR-182-5p
